Bos javanicus: curated Gene Ontology annotations
Source: UniProt-GOA
Evidence codes: ISS sequence or structural similarity

cytochrome-c oxidase activity (molecular function, GO:0004129)
- MT-CO2 (Cytochrome c oxidase subunit 2): enables, ISS; contributes to, ISS

cytoplasm (cellular component, GO:0005737)
- SRY (Sex-determining region Y protein): located in, ISS

mitochondrial inner membrane (cellular component, GO:0005743)
- MT-CO2: located in, ISS
- MT-CYB (Cytochrome b): located in, ISS

nuclear speck (cellular component, GO:0016607)
- SRY: located in, ISS

nucleus (cellular component, GO:0005634)
- SRY: located in, ISS

respiratory chain complex IV (cellular component, GO:0045277)
- MT-CO2: part of, ISS
